Organism: Mus musculus
Source: MSigDB 2026.2.Mm, WikiPathways

Members (52):
Cbs Mat1a Csad Etnk1 Sod1 Dmgdh Gsr Chkb Sardh Tyms Pcyt1b Gclm Gss Shmt2 Sod2 Chpt1 Bcat2 Mat2a Agxt2 Chka Gnmt Cth Gclc Dnm1 Pcyt2
Pcyt1a Gpx2 Dnmt3a Gpx1 Bhmt2 Sod3 Gpx7 Ahcyl1 Gpx6 Cept1 Bcat1 Gad1 Shmt1 Gpx3 Bhmt Mtr Gpx4 Gad2 Dhfr Pld1 Gpx5 Cdo1 Baat Chdh Etnk2
Pemt Mthfr

Gene list: WP_ONE_CARBON_METABOLISM_AND_RELATED_PATHWAYS
One carbon metabolism and related pathways
Exact source: WP1770
